microRNA set: apical protein localization (GO:0045176)
Species: Mus musculus
Database: miEAA, GO Annotations indirect mature

microRNAs (36):
mmu-miR-149-5p, mmu-let-7b-5p, mmu-miR-17-5p, mmu-miR-7b-5p, mmu-miR-340-5p, mmu-miR-362-5p, mmu-miR-297b-3p, mmu-miR-362-3p, mmu-miR-199a-5p, mmu-miR-26a-5p, mmu-miR-30e-5p, mmu-miR-669m-3p, mmu-miR-297a-5p, mmu-miR-345-3p, mmu-miR-466n-3p, mmu-miR-466f-3p, mmu-miR-181a-5p, mmu-miR-34b-5p, mmu-miR-223-3p, mmu-miR-1897-5p, mmu-miR-466q, mmu-miR-669c-3p, mmu-miR-329-3p, mmu-miR-541-5p, mmu-miR-467g,
mmu-miR-466a-3p, mmu-miR-5124a, mmu-miR-467f, mmu-miR-15a-5p, mmu-miR-466d-3p, mmu-miR-323-3p, mmu-miR-466e-3p, mmu-miR-669f-3p, mmu-miR-34a-5p, mmu-miR-411-5p, mmu-miR-129-5p
